Streptococcus phage Cp1: curated Gene Ontology annotations
Source: UniProt-GOA
Evidence codes: EXP inferred from experiment; IDA direct assay; IPI physical interaction

viral release from host cell by cytolysis (biological process, GO:0044659)
- CPL1 (Lysozyme): involved in, IDA PMID:3298686

host cell nucleus (cellular component, GO:0042025)
- 4 (Terminal protein): located in, EXP PMID:23091024

lysozyme activity (molecular function, GO:0003796)
- CPL1: enables, IDA PMID:3298686

protein binding (molecular function, GO:0005515)
- CPL1: enables, IPI with UniProtKB:P67413 PMID:27103053
- orf17 (Tail knob protein gp9 N-terminal domain-containing protein): enables, IPI with UniProtKB:A0A0H2UPP8 PMID:27103053
- orf16 (Orf16 protein): enables, IPI with UniProtKB:Q97SR6 PMID:27103053
- orf10 (Connector protein): enables, IPI with UniProtKB:P0A471 PMID:27103053; enables, IPI with UniProtKB:P63640 PMID:27103053
- orfb (Orfb protein): enables, IPI with UniProtKB:A0A0H2UQB9 PMID:27103053
- orf6 (Orf6 protein): enables, IPI with UniProtKB:P67318 PMID:27103053
- orfc (Orfc protein): enables, IPI with UniProtKB:A0A0H2UPP8 PMID:27103053
